MERTK (MER proto-oncogene, tyrosine kinase)
Homo sapiens, KEA3, PIPs library

Content: binding partners predicted by PIPs

Interacting proteins (11):
CBL, CBLB, CTTN, ERBB2, ERBB3, PDE6G, PDGFRB, SHC3, SOS1, WAS, WASL
